Organism: Sus scrofa
Source: miEAA, miRBase Chromosomes precursor

microRNAs (1):
ssc-mir-26b

microRNA set: Chromosome UScaf756
